Organism: Mus musculus
Source: Mouse Genome Informatics, Mammalian Phenotype annotations of single-gene genotypes

Genes whose perturbation gives this phenotype (1):
- Vegfb (vascular endothelial growth factor B): Vegfb<tm1Gfk>/Vegfb<tm1Gfk> PMID:10666423

Phenotype: increased time of peak ischemic contracture
increased duration of time from normal necessary to achieve full irreversible contraction of the cardiac muscle in response to myocardial infarction
Identifier: MP:0003039
Synonyms: increased time of peak ischaemic contracture
Parent terms: is a abnormal response to cardiac infarction
